GO term: angiotensin-mediated vasodilation involved in regulation of systemic arterial blood pressure
Species: Gallus gallus
Database: Gene Ontology annotations
Description: The process that increases the diameter of a blood vessel via the renin-angiotensin system.
Identifier: GO:0002033
Synonyms: vasodilation by angiotensin involved in regulation of systemic arterial blood pressure
Parent terms: is a negative regulation of systemic arterial blood pressure; is a vasodilation; part of maintenance of blood vessel diameter homeostasis by renin-angiotensin
Aspect: biological process
Evidence codes: IEA electronic annotation

Genes annotated directly (1):
- AGTR2 (angiotensin II receptor type 2): involved in, IEA
